Organism: Mus musculus
Source: Enrichr library Allen Brain Atlas
Set type: genes expressed above or below the brain average in a brain structure
Resource: http://www.brain-map.org/

Up-regulated or higher (301):
Col15a1 Tgds Raver2 Tab2 Zpbp Cdh24 Cacna1c Inpp5a Tpo ZNF616 Hes1 Lcn8 Avp Ppard Prkch Rgs8 Mtx2 Siglecl1 Rab3c Marco Lrtm2 Mgat5b Irf6 Cit Serpinb2
Uhrf2 Akr1e1 Cbln4 Lrrtm1 Grm1 Shisal1 Ptbp2 Ifi35 Ttc19 Cybb Snx29 Kcnc2 Otp Bcl7c Spock1 Il13ra2 Creg1 Gjc1 Gli1 Rora Lss Kcnj13 Rad50 C17ORF74 Myom1
Mark4 Ptpn3 Fah F2r Prdx4 Ppp4r4 Adarb2 Sdhaf3 Irf2 Coro2a Septin10 Med12l Maob Tspan14 Gpr12 Spon1 Ptpn4 Pnpla1 Tcf7l2 Srgap1 Ppp1r27 Bnip2 Iqck Samd5 Pheta2
Nup37 Acsl3 ACSM2A Slc44a5 Slc29a1 Apol6 Prkcd Ankrd23 Vangl1 Socs6 Ppp2r5d SAA2-SAA4 Rilp Klk10 Nt5dc3 CXORF65 Cacng4 Adam30 Adamts19 Cpa3 Rreb1 Mlycd Chaf1b Cnksr3 Ntng1
Fkbp10 Tspan33 Ankrd34c Cpne7 Adarb1 Ube2e3 Crls1 Th Ccno Itih2 Lmo7 Ybey Clvs2 Tnfaip8l3 Ezr Omd Haus6 Mindy3 Gabbr2 Cyb5r4 Adgra1 OR7C2 Tpd52l1 Pcdha2 Gip
Tcn2 Zfp428 Unc5c Oxct1 Lef1 C1ORF123 Tecta Tdrd5 Ccdc136 Ceacam20 Gss Secisbp2l Usp51 Gdf11 Tra2b Entrep1 Cacnb2 Tdo2 Gpc1 Sash1 Osbpl5 Hrh3 Hmx3 Sh3d19 Dlgap5
Galnt17 Abhd12b Gdpd5 Tm7sf3 Agrn Avpi1 Ces5a Nek1 Rtp2 Pyy Osmr Tle1 Cfb Tiprl Ywhaq Cecr2 Fem1c Rgs16 Thsd4 Ramp3 Mrps11 Plcb4 C2ORF88 Bank1 Ifit1
Pnoc Syt9 Pmch Thpo Or14j1 Amotl1 Adgrf5 Shisa9 Npy2r Tprg1 Fhdc1 Il12a Nup35 Sfmbt2 Far2 Gtf2ird1 Sema6a Vav1 Fbxl21 Spata4 Trim33 LOC102288414 Adamts15 Tnnt1 Ctxn2
Cdc25c Bbx Tlr9 Inpp4b Stxbp4 Ctrc Klf6 Irag1 Ptk6 Smad6 Sra1 Rims3 Or51f2 Zdhhc22 Cib3 Sufu Sh3bp5 Nags Tox Fbxl8 Kcnip4 Klhl28 Pstpip2 Rapgef6 Extl3
Gpr153 Axin2 Slc37a1 Il17re Cenpk Hsf5 Nin Grid2ip Rab37 Usp26 Epha1 Plekhg1 Rasl11a Fryl Plekha7 Ero1b Shc1 Magee2 Frmpd2 Sart1 Zfp804a Gabra4 Timp3 Ucn3 Sh3kbp1
Tln2 Syde2 Surf6 Zp3 Unc13c Slitrk6 Glt6d1 Ppm1n CHST6 Fcgr2b Abhd16b C9ORF142 Tbc1d14 Mapk1ip1l Xylt2 Gpr3 Rcn1 L1cam Clmn Cnn2 Iah1 Wrn C1ORF95 Krt27 Marchf3
Mlst8 Vav3 Sfswap Zfp423 Arhgef26 Tent5d Anapc7 Pkp2 Tanc1 Tafa4 Atad5 Pgm5 TMEM110-MUSTN1 Fam20c Zap70 Mmp20 Fgf16 Oxt Adra2b Gc Il27ra Atm Slc10a6 Tut7 Gys2
Rims2

Down-regulated or lower (300):
Adamtsl5 Adrb2 Agtr1a Aldh16a1 Aldh9a1 Alg14 Alppl2 AMELY Ankle1 Ankrd49 Ano9 Aplf Apoc2 Areg Asb10 Atg7 Atox1 Bbox1 Bcl2l11 Bcl7b Bet1 Bfsp1 Birc5 C10ORF10 C11ORF84
C15ORF52 C17ORF96 C2ORF43 C3ORF58 C8ORF33 Camp Cavin2 Ccne2 Ccr3 Cd247 Cd4 Cdk2ap1 Cdk5 Cdkal1 Cdkn1a Cdkn3 Cdx4 Cimap1c Cimip2b Clec1a Cln6 Cmtm3 Cnga1 Corin Cpne3
Cripto Crybb2 Scp2 Ctf1 Ctse Cxcr2 CXORF23 Dact2 Ddit4l Dhrs7c Dnaaf5 Dppa4 DYNLT1 Ebf4 Eif2ak1 Emg1 Emilin2 Emilin3 Enpep Entpd6 Epor Epo Etv3 F10 F7
Fat1 Fbxl18 Fbxo24 Fbxo5 Fgf6 Foxs1 Frg1 Fst Fstl3 Ftcd Fxyd4 G3bp1 Gadd45b Galk1 Galnt12 Garin2 Garin5a Gbp7 Gcnt2 Gdf3 Glod5 Gmpr Golga4 Gpr75 Gpx5
Gucy2d Gypc Hesx1 Hlcs Hmgxb4 Hnmt Hoxc13 Hoxc8 Hpcal1 Htr3b Hunk Hyls1 Igf2bp3 Irgc Irx4 Jmjd6 Kash5 Kcnh5 Kcnip1 Kcnj8 Khk KIAA0101 Klk14 Klkb1 Krt75
Kyat1 Lair1 Lcorl Ldoc1 Leo1 Letm2 Lgals4 LGALS9B LOC101928991 LOC101929469 Lrrc43 Lrrc55 Ltbr Lyzl4 MAGEA11 Manbal Mapkap1 Max Mga Mlana Mmp3 Mmp9 Mob1a Mogat1 Mogat2
Mospd1 Mrgprx2 Mrpl19 Mrpl24 Mrps2 Mrps6 Msl1 Mthfd2 Myb Mybl2 Myo1a Myo1f Myorg Naa10 Nab2 Ndufb4 Neurod4 Neurog1 Nlrx1 Nmb Nom1 Nphp1 Npr3 Nudcd2 Oas1b
Oaz2 Otx1 P2rx2 Pabpc4 Pan3 Panx3 Patl1 Patl2 Pax7 Pcdhb14 Pdgfb Pdgfd Pik3cg Plac1 Plcd4 Prkag3 Prokr2 Psapl1 Pskh1 Ptprc Ptpru Pygm Rab32 Rab39a Radil
Ranbp6 Rbpj Rc3h1 Rcor2 Rfc3 Rnaseh2a Rpap1 Rpl12 Rps6ka6 Rpusd1 Rras Rsad2 Rsu1 Rubcnl S100a14 S100a9 Sall1 Satl1 Saxo4 Scara5 Scn9a Sema3a Sft2d2 Sh2d1b1 Shroom1
Slc11a2 Slc19a2 Slc1a4 Slc22a12 Slc22a2 Slc25a24 Slc26a8 Slc35b2 Slc5a2 Smc6 Snai2 Snx24 Socs3 Sox5 Spata18 Srbd1 Stambpl1 Stat3 Stk10 Stk11ip Stk40 Styxl1 Sucnr1 Sumo3 Susd3
Sycn Tapbp TAS2R40 Tbx3 Tcirg1 Tctn2 Thap12 Thbd Thrsp Tlr7 Tlr8 Tmco5a Tmed1 Tmem143 Tmem147 Tmem231 Tmem35a Tnfrsf11b Tpbg Trim56 Trim68 Tstd2 Tube1 Tyw3 Ubiad1
Ubqln2 UGT2B10 UGT2B28 Upk1b Usp21 Vamp5 Vdr Vill Vsig1 Wdpcp Wdr11 Wdr27 Wdr46 Wdr55 Zan Zbtb25 Zc3hc1 Zfand2a Zfp346 Zfp775 Zfp82 Zmat5 Zmpste24 ZNF799 Zng1

Set: superficial stratum of p2ZL
